# rno05215 Prostate cancer

Organism: Rattus norvegicus
Source: miEAA, miRWalk Pathways mature

microRNAs (25):
rno-miR-206-3p rno-miR-30d-5p rno-miR-133a-3p rno-miR-320-3p rno-miR-15b-5p rno-miR-214-3p rno-miR-221-3p rno-miR-34a-5p rno-miR-30c-5p rno-miR-30e-5p rno-miR-222-3p rno-miR-133b-3p rno-miR-494-3p rno-miR-16-5p rno-miR-1-3p rno-miR-290 rno-miR-322-5p rno-miR-384-5p rno-miR-132-3p rno-miR-30a-5p rno-miR-208a-3p rno-miR-21-5p rno-miR-15a-5p rno-miR-378a-3p rno-miR-30b-5p
